# transcription regulatory region DNA binding (GO:0044212)

Organism: Caenorhabditis elegans
Source: WormEnrichr library GO Molecular Function GeneRIF Predicted zscore
Set type: genes predicted for the term from their co-expression with genes already linked to it

Genes (200):
aex-3 afd-1 agr-1 ajm-1 alg-1 apa-2 apl-1 asd-2 atgp-1 attf-4 B0198.3 bam-2 bed-2 C02B10.3 C06B8.7 C11E4.6 C16H3.3 C17H11.6 C29H12.6 C35E7.4 cbp-1 cdh-1 cdh-9 ceh-20 cfi-1
chd-7 chts-1 col-99 crb-1 ctbp-1 daf-19 daf-3 ddr-1 ddr-2 deb-1 dep-1 dgn-1 din-1 dip-2 dlg-1 dmd-6 dpy-21 dsh-1 dyc-1 dys-1 efn-2 egl-19 egl-27 egl-30 egl-44
elks-1 ephx-1 exc-7 F07C6.4 F10G8.8 F11D5.1 F26F12.3 F33G12.6 F43B10.1 F47G4.4 F52G3.1 F53B3.5 F54C8.6 F54E4.3 F57A8.1 F57G12.1 feh-1 fln-2 fmil-1 frm-3 frm-7 ftt-2 gei-4 gfrl-1 gid-2
gldi-9 gogo-1 gpb-1 grdn-1 hda-4 hif-1 hlb-1 hlh-30 hmr-1 igcm-3 inx-1 jac-1 jmjd-3.1 jph-1 K09F5.6 K10C3.4 kal-1 kin-36 kpc-1 ldb-1 let-526 lin-1 lin-14 lin-17 lin-59
lrch-1 lron-11 madd-2 magi-1 mec-8 mig-10 mig-15 mig-38 mig-6 miz-1 myrf-2 nab-1 ncam-1 nhr-1 nhr-25 nhr-3 nlr-1 nsy-1 osg-1 pac-1 par-1 pat-9 pes-4 pha-4 pis-1
plx-1 plx-2 pqn-41 ptp-1 ptp-3 R03H10.2 R04E5.8 rga-9 rgs-6 rho-1 rig-1 rig-3 rrc-1 rsbp-1 sam-10 sax-3 scd-1 sdn-1 sea-2 sec-16A.2 sem-4 set-16 set-19 shn-1 slo-1
sma-9 smp-1 spc-1 spv-1 sup-12 sup-26 sup-37 syd-1 syd-2 syg-1 syg-2 T14B1.1 T19C3.4 T28D6.4 tag-278 ten-1 tln-1 tmc-2 tmem-184 toca-1 toe-4 tpa-1 ttbk-7 ttx-1 ttyh-1
tub-2 unc-33 unc-34 unc-44 unc-51 unc-53 unc-70 unc-73 unc-83 vab-3 W03G11.4 W06F12.2 W06H8.6 Y39G10AR.11 Y43F8C.3 Y54G2A.26 Y64G10A.7 Y75B8A.6 Y97E10AR.1 Y97E10C.1 zag-1 zfh-2 zfp-1 ZK287.1 zoo-1
